exudative vitreoretinopathy 7
Homo sapiens, Rat Genome Database disease ontology annotations

An exudative vitreoretinopathy that has material basis in heterozygous mutation in the CTNNB1 gene on chromosome 3p22.1.

Identifier: DOID:0080264
Synonyms: EVR7
Parent terms: is a exudative vitreoretinopathy; is a autosomal dominant disease
Evidence codes: IAGP association of genotype and phenotype

Genes annotated directly (1):
- CTNNB1 (catenin beta 1): IAGP from ClinVar; IAGP from OMIM; IAGP from ClinVar PMID:23033978; 2 more
